positive regulation of histone modification (GO:0031058)
Drosophila melanogaster, FlyEnrichr library GO Biological Process 2018

Set type: genes annotated to a Gene Ontology biological process

Genes (9):
Su(z)2, Polr2D, sna, E(z), Ada2b, Ada3, ebi, Tctp, esc
